GO0050853 b cell receptor signaling pathway
Mus musculus, miEAA, miRWalk GO mature

microRNAs (25):
mmu-let-7b-5p, mmu-miR-124-3p, mmu-miR-136-5p, mmu-miR-15a-5p, mmu-miR-16-5p, mmu-miR-181a-1-3p, mmu-miR-181a-5p, mmu-miR-195a-5p, mmu-miR-210-3p, mmu-miR-223-3p, mmu-miR-24-3p, mmu-miR-26a-5p, mmu-miR-27b-3p, mmu-miR-297a-5p, mmu-miR-30e-5p, mmu-miR-324-3p, mmu-miR-340-5p, mmu-miR-34a-5p, mmu-miR-34c-5p, mmu-miR-362-5p, mmu-miR-425-5p, mmu-miR-449a-5p, mmu-miR-497a-5p, mmu-miR-503-5p, mmu-miR-9-5p
